Organism: Homo sapiens
Source: DGIdb

Targets (4):
- PPARD (peroxisome proliferator activated receptor delta): DTC
- PPARA (peroxisome proliferator activated receptor alpha): DTC
- RXRA (retinoid X receptor alpha): DTC
- NFE2L2 (NFE2 like bZIP transcription factor 2): DTC

Compound: 2-BROMO-HEXADECANOIC ACID
